# type I interferon signaling pathway

Organism: Homo sapiens
Source: miEAA, miRPathDB GO Biological process mature

microRNAs (1):
- hsa-miR-146a-5p
